Phenotype: abnormal trachea morphology
Species: Rattus norvegicus
Database: Rat Genome Database, Mammalian Phenotype annotations
Description: any structural anomaly of the tube descending from the larynx and branching into the right and left main bronchi
Identifier: MP:0002282
Parent terms: is a abnormal respiratory system morphology
Child terms with annotated genes: abnormal tracheal cartilage morphology (1); abnormal trachea submucosa morphology (1)

Genes whose perturbation gives this phenotype (1):
- Arsb (arylsulfatase B): PMID:21887218

Further genes annotated to more specific terms (1):
- Cftr (CF transmembrane conductance regulator)
